Organism: Homo sapiens
Source: Alliance of Genome Resources disease annotations
Evidence codes: IAGP association of genotype and phenotype

Associated genes (1):
- TNFAIP3 (TNF alpha induced protein 3): implicated, IAGP

Disease: familial Behcet-like autoinflammatory syndrome 1
A primary immunodeficiency disease that is characterized by characterized by ulceration of mucosal surfaces, particularly in the oral and genital areas and that has material basis in heterozygous mutation in the TNFAIP3 gene on chromosome 6q23.
Identifier: DOID:0080944
Synonyms: A20 haploinsufficiency; AIFBL1; AISBL; TNFAIP3-RELATED CONDITION; TNFAIP3-RELATED DISORDERS
Parent terms: is a autosomal dominant disease; is a Familial Behcet-Like Autoinflammatory Syndrome
